# plasmacytoid dendritic cell activation (GO:0002270)

Organism: Rattus norvegicus
Source: miEAA, GO Annotations indirect mature

microRNAs (1):
- rno-miR-141-3p
